# Elevated circulating S-adenosyl-L-methionine concentration

Organism: Homo sapiens
Source: Human Phenotype Ontology gene annotations

Concentration S-adenosyl-L-methionine in the blood circulation above the upper limit of normal.

Genes with this phenotype in their diseases (1):
- ADK (adenosine kinase): adenosine kinase deficiency (OMIM:614300, 6/6)

Identifier: HP:0034731
Synonyms: High blood AdoMet
Parent terms: is a Abnormal circulating non-proteinogenic amino acid concentration
